Organism: Mus musculus
Source: MSigDB 2026.2.Mm, Mammalian Phenotype Ontology

Members (56):
Nfil3 Slamf6 Prdx5 Lyn Il10ra Nlrp3 Stat4 Tlr8 Il10 Asah1 Itgad Unc93b1 Siglece Klra17 Cebpb Pilrb1 AW112010 Il27ra Myd88 Snrnp40 Smcr8 Irgm1 Il6 Pcsk1 Ticam1
Olfm4 Trpm2 Peli1 Tyk2 Lgals3bp Il12a Ifnar1 1700016L21Rik Irf5 Igtp Il12rb2 Znfx1 Il22 Flt3 Ifngr1 Apba3 Dhx58 Pip4k2c Smpdl3b Sh3bp2 Il27 Sirt3 Tnfrsf10b Stat1 Tnfaip8l2
Ifit2 Npy1r Prap1 Siglech Wdr41 Marchf2

Gene set: MP_ABNORMAL_CIRCULATING_INTERLEUKIN_12_LEVEL
anomaly in the amount in the blood of a heterodimeric cytokine that plays a role in innate and adaptive immune responses; it is produced by dendritic cells, macrophages and a variety of other immune cells and plays a role in the stimulation of interferon-gamma production by T-cells and natural killer cells
Exact source: MP:0008616
